microRNA set: mir-1893
Organism: Mus musculus
Source: miEAA, miRBase Family precursor

microRNAs (1):
mmu-mir-1893
